Organism: Homo sapiens
Source: miEAA, NPInter mature

microRNAs (32):
hsa-miR-106a-3p, hsa-miR-106b-3p, hsa-miR-130a-3p, hsa-miR-130b-3p, hsa-miR-19b-1-5p, hsa-miR-20b-3p, hsa-miR-21-3p, hsa-miR-301a-3p, hsa-miR-301b-3p, hsa-miR-302a-3p, hsa-miR-302b-3p, hsa-miR-302d-3p, hsa-miR-302e, hsa-miR-340-5p, hsa-miR-3666, hsa-miR-372-3p, hsa-miR-373-3p, hsa-miR-410-3p, hsa-miR-4295, hsa-miR-433-3p, hsa-miR-454-3p, hsa-miR-519d-3p, hsa-miR-520a-5p, hsa-miR-520b-3p, hsa-miR-520c-3p,
hsa-miR-520d-5p, hsa-miR-520e-3p, hsa-miR-526b-3p, hsa-miR-590-3p, hsa-miR-874-3p, hsa-miR-9-5p, hsa-miR-93-3p

microRNA set: IL12A
